Organism: Homo sapiens
Source: miEAA, miRPathDB GO Biological process mature

microRNAs (1):
hsa-miR-34a-5p

microRNA set: defense response to Gram-positive bacterium
